# 164 min post first-cleavage Ce

Organism: Caenorhabditis elegans
Source: WormBase development annotations

The time period encompassing the 164th minute post first cleavage at 20 Centigrade with respect to Sulston's lineage tree.

Genes expressed at this stage: WBPaper00040986 (104):
alr-1, aptf-4, attf-2, attf-4, B0310.2, C25D7.10, C50F7.5, cdc-5L, ceh-21, ceh-27, ceh-32, ceh-36, ceh-41, ceh-43, ceh-6, cep-1, cnd-1, cwn-1, dhhc-10, die-1, dpl-1, dpy-31, dsl-1, dve-1, eef-1A.1,
egl-27, egl-5, elt-1, elt-2, elt-6, elt-7, end-1, end-3, eor-1, F16B12.6, F21D5.9, F38C2.7, fkh-4, gadr-1, glp-1, his-72, hlh-1, hlh-26, hlh-3, hmg-1.2, hmg-11, hnd-1, hsp-3, irx-1, isw-1,
lin-1, lin-11, lin-13, lin-26, lin-39, lir-2, lsy-27, mab-5, madf-10, mep-1, mir-57, mml-1, moe-3, myrf-2, nfyb-1, nhr-2, nhr-25, nhr-57, nhr-68, nhr-69, nhr-79, nob-1, pal-1, pax-3, pbrm-1,
pes-1, pgp-2, pgp-3, pha-4, R144.3, rbm-26, ref-1, ref-2, saeg-2, sdc-2, sdz-28, sdz-38, sea-1, skr-8, sma-9, sup-37, swsn-7, T22C8.3, tbx-11, tbx-37, tbx-38, tbx-8, tbx-9, tlp-1, tps-2,
unc-130, vab-7, zip-9, ZK185.1

Identifier: WBls:0000275
Parent terms: is a occurrent; is a C. elegans life stage occurring during gastrulation; part of gastrulating embryo Ce
